GO term: L-glutamate transmembrane transporter activity
Species: Dictyostelium discoideum
Database: Gene Ontology annotations
Description: Enables the transfer of L-glutamate from one side of a membrane to the other. L-glutamate is the anion of 2-aminopentanedioic acid.
Identifier: GO:0005313
Parent terms: is a dicarboxylic acid transmembrane transporter activity; is a acidic amino acid transmembrane transporter activity; is a L-amino acid transmembrane transporter activity
Aspect: molecular function
Evidence codes: IBA biological aspect of ancestor

Genes annotated directly (1):
- mcfO (EF-hand domain-containing protein): enables, IBA
